Organism: Homo sapiens
Source: Enrichr library Elsevier Pathway Collection
Set type: genes taking part in a curated pathway
Resource: http://www.transgene.ru/disease-pathways/

Genes (25):
- IFIH1 (interferon induced with helicase C domain 1)
- IFNA1 (interferon alpha 1)
- IFNB1 (interferon beta 1)
- IKBKB (inhibitor of nuclear factor kappa B kinase subunit beta)
- IKBKE (inhibitor of nuclear factor kappa B kinase subunit epsilon)
- IRAK1 (interleukin 1 receptor associated kinase 1)
- IRAK4 (interleukin 1 receptor associated kinase 4)
- IRF3 (interferon regulatory factor 3)
- IRF7 (interferon regulatory factor 7)
- MAP3K7 (mitogen-activated protein kinase kinase kinase 7)
- MAVS (mitochondrial antiviral signaling protein)
- MYD88 (MYD88 innate immune signal transduction adaptor)
- NFKB1 (nuclear factor kappa B subunit 1)
- RIGI (RNA sensor RIG-I)
- TBK1 (TANK binding kinase 1)
- TICAM1 (TIR domain containing adaptor molecule 1)
- TICAM2 (TIR domain containing adaptor molecule 2)
- TLR2 (toll like receptor 2)
- TLR3 (toll like receptor 3)
- TLR4 (toll like receptor 4)
- TLR7 (toll like receptor 7)
- TLR8 (toll like receptor 8)
- TNF (tumor necrosis factor)
- TRAF3 (TNF receptor associated factor 3)
- TRAF6 (TNF receptor associated factor 6)

Gene list: Antiviral Signaling through Pattern Recognition Receptors
